Phenotype: Neurogenic bladder
Species: Homo sapiens
Database: Human Phenotype Ontology gene annotations
Description: A type of bladder dysfunction caused by neurologic damage. Neurogenic bladder can be flaccid or spastic. Common manifestatios of neurogenic bladder are overflow incontinence, frequency, urgency, urge incontinence, and retention.
Identifier: HP:0000011
Synonyms: Lack of bladder control due to nervous system injury
Parent terms: is a Functional abnormality of the bladder

Genes with this phenotype in their diseases (69):
- MNX1 (motor neuron and pancreas homeobox 1): Currarino syndrome (ORPHA:1552, occasional); Currarino triad (OMIM:176450)
- PLP1 (proteolipid protein 1): Pelizaeus-Merzbacher disease in female carriers (ORPHA:280229, occasional)
- TRAPPC12 (trafficking protein particle complex subunit 12): Early-onset progressive encephalopathy-hearing loss-pons hypoplasia-brain atrophy syndrome (ORPHA:500144, occasional); early-onset progressive encephalopathy-hearing loss-pons hypoplasia-brain atrophy syndrome (OMIM:617669, 1/3)
- BBS9 (Bardet-Biedl syndrome 9): Bardet-Biedl syndrome (ORPHA:110, occasional)
- COG5 (component of oligomeric golgi complex 5): COG5-CDG (ORPHA:263487, occasional); COG5-congenital disorder of glycosylation (OMIM:613612, 2/7)
- BBS2 (Bardet-Biedl syndrome 2): Bardet-Biedl syndrome (ORPHA:110, occasional)
- MAP3K7 (mitogen-activated protein kinase kinase kinase 7): frontometaphyseal dysplasia 2 (OMIM:617137, occasional)
- SNCA (synuclein alpha): Parkinsonian-pyramidal syndrome (ORPHA:171695, frequent)
- GBE1 (1,4-alpha-glucan branching enzyme 1): Adult polyglucosan body disease (ORPHA:206583, very frequent); adult polyglucosan body disease (OMIM:263570)
- ARL6 (ARF like GTPase 6): Bardet-Biedl syndrome (ORPHA:110, occasional)
- EN1 (engrailed homeobox 1): ENDOVE SYNDROME, LIMB-BRAIN TYPE (OMIM:619218, 1/1)
- KDM6B (lysine demethylase 6B): neurodevelopmental disorder with coarse facies and mild distal skeletal abnormalities (OMIM:618505, 1/1)
- ACER3 (alkaline ceramidase 3): alkaline ceramidase 3 deficiency (OMIM:617762, 2/2)
- LZTFL1 (leucine zipper transcription factor like 1): Bardet-Biedl syndrome (ORPHA:110, occasional)
- FARS2 (phenylalanyl-tRNA synthetase 2, mitochondrial): Autosomal recessive spastic paraplegia type 77 (ORPHA:466722, occasional)
- FLVCR1 (FLVCR choline and heme transporter 1): neurodevelopmental disorder with microcephaly, absent speech, and hypotonia (OMIM:621060, 1/1)
- SCLT1 (sodium channel and clathrin linker 1): Bardet-Biedl syndrome (ORPHA:110, occasional)
- SDCCAG8 (SHH signaling and ciliogenesis regulator SDCCAG8): Bardet-Biedl syndrome (ORPHA:110, occasional)
- GNB1 (G protein subunit beta 1): intellectual developmental disorder, autosomal dominant 42 (OMIM:616973, 1/13)
- ARNT2 (aryl hydrocarbon receptor nuclear translocator 2): Webb-Dattani syndrome (OMIM:615926, 6/6)
- MACF1 (microtubule actin crosslinking factor 1): Posterior-predominant lissencephaly-broad flat pons and medulla-midline crossing defects syndrome (ORPHA:572013, occasional)
- BBS10 (Bardet-Biedl syndrome 10): Bardet-Biedl syndrome (ORPHA:110, occasional)
- TTC8 (tetratricopeptide repeat domain 8): Bardet-Biedl syndrome (ORPHA:110, occasional)
- BBIP1 (BBSome interacting protein 1): Bardet-Biedl syndrome (ORPHA:110, occasional)
- HSPB8 (heat shock protein family B (small) member 8): myopathy, myofibrillar, 13, with rimmed vacuoles (OMIM:621078, 1/1)
- CEP19 (centrosomal protein 19): Bardet-Biedl syndrome (ORPHA:110, occasional)
- TBCD (tubulin folding cofactor D): Early-onset progressive diffuse brain atrophy-microcephaly-muscle weakness-optic atrophy syndrome (ORPHA:496641, very rare)
- LIG3 (DNA ligase 3): mitochondrial DNA depletion syndrome 20 (mngie type) (OMIM:619780, 4/7)
- MARS2 (methionyl-tRNA synthetase 2, mitochondrial): spastic ataxia 3 (OMIM:611390, 13/23)
- CLCN6 (Cl-/H+ antiporter 6): neuronal ceroid lipofuscinosis 15 (OMIM:619173, 2/3)
- PEX3 (peroxisomal biogenesis factor 3): peroxisome biogenesis disorder 10B (OMIM:617370, 1/1)
- CFAP418 (cilia and flagella associated protein 418): Bardet-Biedl syndrome (ORPHA:110, occasional)
- ATXN3 (ataxin 3): Machado-Joseph disease type 3 (ORPHA:276244, occasional); Machado-Joseph disease type 2 (ORPHA:276241, occasional); Machado-Joseph disease type 1 (ORPHA:276238, occasional)
- BBS12 (Bardet-Biedl syndrome 12): Bardet-Biedl syndrome (ORPHA:110, occasional)
- CEP85L (centrosomal protein 85L): Posterior-predominant lissencephaly-broad flat pons and medulla-midline crossing defects syndrome (ORPHA:572013, occasional)
- BBS4 (Bardet-Biedl syndrome 4): Bardet-Biedl syndrome (ORPHA:110, occasional)
- IFT27 (intraflagellar transport 27): Bardet-Biedl syndrome (ORPHA:110, occasional)
- TBCK (TBC1 domain containing kinase): TBCK-related encephalopathy-severe hypotonia-craniofacial dysmorphism syndrome (ORPHA:488632, very rare)
- HES7 (hes family bHLH transcription factor 7): spondylocostal dysostosis 4, autosomal recessive (OMIM:613686, 1/1)
- VANGL1 (VANGL planar cell polarity protein 1): familial caudal dysgenesis (OMIM:600145)
- ATP13A2 (ATPase cation transporting 13A2): Autosomal recessive spastic paraplegia type 78 (ORPHA:513436, frequent)
- MKS1 (MKS transition zone complex subunit 1): Bardet-Biedl syndrome (ORPHA:110, occasional)
- CISD2 (CDGSH iron sulfur domain 2): Wolfram syndrome 2 (OMIM:604928)
- ERCC8 (ERCC excision repair 8, CSA ubiquitin ligase complex subunit): Cockayne syndrome type 3 (ORPHA:90324, frequent)
- ELOVL1 (ELOVL fatty acid elongase 1): ichthyotic keratoderma, spasticity, hypomyelination, and dysmorphic facial features (OMIM:618527)
- FBXO7 (F-box protein 7): Parkinsonian-pyramidal syndrome (ORPHA:171695, frequent)
- BBS7 (Bardet-Biedl syndrome 7): Bardet-Biedl syndrome (ORPHA:110, occasional)
- IFT172 (intraflagellar transport 172): Bardet-Biedl syndrome (ORPHA:110, occasional)
- IFT74 (intraflagellar transport 74): Bardet-Biedl syndrome (ORPHA:110, occasional)
- GJA1 (gap junction protein alpha 1): Oculodentodigital dysplasia (ORPHA:2710, frequent); oculodentodigital dysplasia (OMIM:164200, 12/20)
- PPOX (protoporphyrinogen oxidase): Variegate porphyria (ORPHA:79473, occasional)
- CHCHD10 (coiled-coil-helix-coiled-coil-helix domain containing 10): frontotemporal dementia and/or amyotrophic lateral sclerosis 2 (OMIM:615911, 1/8)
- MKKS (MKKS centrosomal shuttling protein): Bardet-Biedl syndrome (ORPHA:110, occasional)
- NOTCH3 (notch receptor 3): lateral meningocele syndrome (OMIM:130720, 1/6)
- BBS5 (Bardet-Biedl syndrome 5): Bardet-Biedl syndrome (ORPHA:110, occasional)
- SCAPER (S-phase cyclin A associated protein in the ER): Bardet-Biedl syndrome (ORPHA:110, occasional)
- CEP290 (centrosomal protein 290): Bardet-Biedl syndrome (ORPHA:110, occasional)
- WFS1 (wolframin ER transmembrane glycoprotein): Wolfram syndrome 1 (OMIM:222300)
- HPS6 (HPS6 biogenesis of lysosomal organelles complex 2 subunit 3): Hermansky-Pudlak syndrome 6 (OMIM:614075, 1/4)
- TRIM32 (tripartite motif containing 32): Bardet-Biedl syndrome (ORPHA:110, occasional)
- HOXA13 (homeobox A13): hand-foot-genital syndrome (OMIM:140000, 1/1)
- COG7 (component of oligomeric golgi complex 7): COG7-congenital disorder of glycosylation (OMIM:608779)
- NPHP1 (nephrocystin 1): Bardet-Biedl syndrome (ORPHA:110, occasional)
- VPS11 (VPS11 core subunit of CORVET and HOPS complexes): leukodystrophy, hypomyelinating, 12 (OMIM:616683); VPS11-related autosomal recessive hypomyelinating leukodystrophy (ORPHA:466934, frequent)
- MTFMT (mitochondrial methionyl-tRNA formyltransferase): nuclear type mitochondrial complex I deficiency 27 (OMIM:618248, 1/2)
- WDPCP (WD repeat containing planar cell polarity effector): Bardet-Biedl syndrome (ORPHA:110, occasional)
- BBS1 (Bardet-Biedl syndrome 1): Bardet-Biedl syndrome (ORPHA:110, occasional)
- CHRNA3 (cholinergic receptor nicotinic alpha 3 subunit): urinary bladder, atony of (OMIM:191800, 2/5)
- ERCC6 (ERCC excision repair 6, chromatin remodeling factor): Cockayne syndrome type 3 (ORPHA:90324, frequent)
